microRNA set: extrinsic component of endoplasmic reticulum membrane (GO:0042406)
Species: Mus musculus
Database: miEAA, GO Annotations indirect mature

microRNAs (15):
- mmu-let-7b-5p
- mmu-miR-124-3p
- mmu-miR-126a-5p
- mmu-miR-15a-5p
- mmu-miR-1933-3p
- mmu-miR-24-3p
- mmu-miR-27a-5p
- mmu-miR-297a-5p
- mmu-miR-297b-5p
- mmu-miR-297c-5p
- mmu-miR-3097-3p
- mmu-miR-434-3p
- mmu-miR-5119
- mmu-miR-675-3p
- mmu-miR-717
